Organism: Homo sapiens
Source: Harmonizome dataset GO Molecular Function Annotations
Set type: molecular function
Association: gene-molecular function associations from curated gene annotations
Measurement: association by literature curation

Genes (21):
- SRI (sorcin)
- CAPN12 (calpain 12)
- CAPN14 (calpain 14)
- CAPN3 (calpain 3)
- PDCD6 (programmed cell death 6)
- ADGB (androglobin)
- CAPN13 (calpain 13)
- CAPN8 (calpain 8)
- CAPN1 (calpain 1)
- CAPNS2 (calpain small subunit 2)
- CAPN2 (calpain 2)
- CAPN6 (calpain 6)
- PEF1 (penta-EF-hand domain containing 1)
- CAPN7 (calpain 7)
- CAPN15 (calpain 15)
- CAPN10 (calpain 10)
- CAPNS1 (calpain small subunit 1)
- CAPN11 (calpain 11)
- CAPN9 (calpain 9)
- CAPN5 (calpain 5)
- GCA (grancalcin)

Gene list: calcium-dependent cysteine-type endopeptidase activity
Catalysis of the hydrolysis of nonterminal peptide bonds in a polypeptide chain by a mechanism using a cysteine residue at the enzyme active center, and requiring the presence of calcium. (Gene Ontology, GO_0004198)
Link: http://amigo.geneontology.org/amigo/term/GO:0004198
